Crx
Mus musculus (genes given as human orthologs), Harmonizome dataset JASPAR Predicted Mouse Transcription Factor Targets 2025

cone-rod homeobox. The protein encoded by this gene is a photoreceptor-specific transcription factor which plays a role in the differentiation of photoreceptor cells. This homeodomain protein is necessary for the maintenance of normal cone and rod function. Mutations in this gene are associated with photoreceptor degeneration, Leber congenital amaurosis type III and the autosomal dominant cone-rod dystrophy 2. Several alternatively spliced transcript variants of this gene have been described, but the full-length nature of some variants has not been determined. [provided by RefSeq, Jul 2008] (NCBI Entrez Gene Database, 1406)

Link: https://ncbi.nlm.nih.gov/gene/12951
Set type: transcription factor
Association: target gene-transcription factor associations predicted using known transcription factor binding site motifs
Measurement: association by computational motif search

Genes (641):
SYCP3, PRAMEF7, VN1R5, PRL, EIF1AY, OR8K3, CWC22, OR4C15, ALYREF, OR5B3, ZNF34, OR5P2, RBMY1D, SPIN2B, MSANTD5, OR4A16, OR2AG2, KRTAP4-3, OR10AG1, CDC5L, MRGPRX1, SSX4B, OR8H3, IFNA7, SPOP,
OR7E24, CLDN34, GSDMC, OR2T5, PCDHB4, TAS2R14, ZNF845, OR14C36, KLRC1, DEFA6, OR8G5, OR5H15, S100A9, TRIM5, CYP4F12, OR4C11, OR5D14, PRSS2, OR2AK2, OR7A17, ZNF724, NLRP4, OR14A2, HSD3B1, OR51F1,
KRTAP4-5, OR8B12, OR10Z1, TAS2R10, CHIA, KLRB1, POLR3B, PGLYRP1, PRR18, CDCA7L, RBM25, ARB2A, SENP7, OR7G2, MAB21L1, OR2A14, OR4C46, GAL3ST3, OR2H1, CYP3A5, OR5M11, OR2AP1, SLC22A9, ZFP62, CD300LF,
PHYH, IL11RA, OR5W2, ADAM20, OR5D3, OR6C1, OR6C70, OR9K2, GBP6, KLK1, OR5F1, OR2A1, DUSP28, ZNF212, POTEA, OR5AL1, FAM9B, RNASE3, TMEM9, OR4D10, TSPYL4, SLCO1A2, OR5D18, MRPL30, HOMER1,
ARTN, VN1R4, KRTAP13-3, OR7G3, NDST4, BCL11B, SIRPB1, OR8D1, SLC39A12, SPAM1, SPATA17, KHDC1L, GZMB, FABP2, CCDC172, UGT1A6, UGT2A2, OR10X1, SNRPC, KDM4C, ZNF429, TAB1, CHORDC1, SPCS3, TRIM13,
FRRS1, RBM12B, CYP2A7, ZCRB1, PSKH1, GABRR3, TMEM191B, SBDS, ACAD10, SERINC4, LSG1, PPHLN1, MMP1, SLC46A1, ZNF143, TRIR, ATP8B4, SLC60A2, ZCCHC12, CPLX3, SPART, OR9I1, ACD, RPLP1, PCDHGA6,
CCM2, CIPC, SSU72, SLC24A4, PIK3C2G, DYNLT1, ANKRD37, NUPR2, SPRN, SLC34A2, SNRNP35, ADAMTS20, COPS6, CLHC1, H2AC4, PCDHA4, FATE1, REG1B, CES2, TECRL, SLFN12L, C8A, UPK3BL1, OR7G1, SERPINI2,
OR5T2, OGFR, UMOD, CES5A, OR10Q1, MCTS1, IL31, OR8D2, H2AL3, NUPR1, KRTAP10-11, HAVCR1, OR6A2, NLRP1, FPR1, LRRC43, KRT6C, OR4C6, AFM, PRPS1L1, OR8U1, WDR31, YTHDC2, CDK2AP1, MOSPD2,
SRP54, ARHGAP28, MNDA, RAMAC, NT5DC1, UBL4A, DEFB132, MAGEB6, ANG, GNAT3, FPR2, OR5M9, OR4C16, RSPH4A, FAM111A, CNTNAP2, OR5K4, OR8U3, OR6K3, GNPNAT1, PPARG, OR6C76, TAS2R13, SH3BGRL, CES1,
MAGEB5, CDC14A, ALDH1A1, SLC38A1, HAVCR2, CCL21, H2AB2, ESRRB, WDR33, LARP4, SNX3, TCEAL6, POLR1B, ZDHHC12, PPP1R9A, SAP18, OSBPL11, TYW1, SLCO1B1, EPYC, ARL15, ZNHIT2, BEX4, ZNRF1, RPGRIP1,
REST, SULT2A1, SMIM40, ZNF296, RNASE12, VRTN, ZCCHC10, SERPINA2, CANX, TMT1A, MT3, KNL1, CAMLG, FBXO27, ABHD11, NRBP1, PSEN1, KCNK2, CFAP410, APOL3, XYLB, CCT4, SRSF11, RB1CC1, AGR2,
ITPA, DTX2, PTRHD1, ABCA4, POPDC3, NAT8, LRRC40, FGF10, DYSF, PIKFYVE, TEP1, OR56B1, MRPL35, LNX1, HPRT1, ERN2, IFT56, UPB1, NUP205, ZFP57, ARMCX3, UGT1A7, TMEM47, P2RY14, CXXC5,
UGGT2, MBD3L5, OR10W1, NAA30, OR51A7, GCNT1, SLU7, PMP22, NXPE4, OR56A3, NICN1, TAS2R7, BRDT, TNFRSF18, GNGT1, FOXJ3, BACE1, KNSTRN, ROBO4, ERGIC3, RPL3L, CCDC178, PSCA, IDI2, OR10G9,
USP48, CAMKV, OR1N1, DCN, ANKRD31, POLR1E, GPR161, RNF19A, SHMT1, RDH16, TCEAL1, NKAP, EEF2, ATL3, TP53INP2, RANGRF, ELANE, LGALS8, LGALS3, SELL, LY6S, HORMAD2, ACKR3, RPS27A, CPLX4,
ABHD12, CTCF, SLC9B1, CCDC78, NBDY, KANSL1, CDH10, XRCC2, SPDYE21, PTGR2, MPP3, CEP57L1, STK35, WNT10B, PFKP, TM9SF4, TTL, OR5A1, TP53BP2, ERI3, ZNF582, GPX3, H2BC13, EN1, SLC13A1,
KIAA0586, CLEC2D, HNRNPC, SRFBP1, RAP2C, APOA2, OR10G2, TTC9C, UBP1, EMP1, SNX32, CENPA, NEU3, MAPKAP1, SLC3A1, NXT2, FMNL3, CDH26, DBR1, WIPI2, OR6C74, TERF1, TIMM9, NAPG, UBQLN2,
USP21, KIF14, IGSF10, SH3YL1, OR4A47, ARHGAP29, SPAG11A, SPTBN2, ADAM7, KCNA1, OR8J3, RC3H2, IFT88, PI4K2B, OR2A5, LIPF, OGDHL, RXFP1, SCPPPQ1, TAF6L, VTN, OR10V1, TXNDC8, DEPDC7, AGMO,
ENO1, PRSS48, B3GNT5, SFTPC, SNRNP25, IER3IP1, NPR2, MFHAS1, MTFR2, NAP1L1, OR4D11, ZNF561, AQP8, DGKB, SHPRH, JKAMP, PM20D1, SFPQ, SAP30BP, FAM181A, SLC1A3, NPFFR2, OR10A3, ATG13, HCK,
BANF2, SERPINA3, ISL1, RPL29, OR4K5, JCAD, REC114, USP49, MINDY4, ZNF44, UTP14C, FAM240B, DNAH7, RALY, SERPINB1, ARL4D, SNX21, TAAR8, DMTN, PFKFB1, COMMD5, PABPN1, L3MBTL3, CTPS2, WDR17,
ECI2, NUDT16, NR6A1, PRPH2, PCBP2, UBAC2, TPM4, HCST, RGL4, GABRA6, ATF7IP, GPR65, SMARCAD1, OXGR1, THYN1, CLVS1, TMEFF2, PASD1, SUSD5, TLE5, LRRC10, PHF6, MDC1, OR5P3, IL1RAP,
NBEAL1, ABLIM2, KRT40, APOBEC3H, CST3, GZMK, TMEM106B, OR5V1, FGL2, BRINP3, CDK10, RAB2A, GNPTAB, ERBB3, MED9, NOX4, UQCRB, DRAM1, PMEL, LYVE1, FTSJ1, ELMO3, MRPL38, TOP2A, TCP11X1,
TMCO4, POT1, MMP8, ZNF780A, KRABD1, AKNAD1, WDR36, DLC1, TCL1B, DEFB113, BCL2A1, DNAAF10, ADAMDEC1, SERPINE3, MYH15, NLRP9, CYLC1, SERPINB9, STON2, CRYGC, TEN1, ANGEL2, TMEM126B, GPR141, FLG2,
NEURL3, CSTA, TNFRSF10D, CRYBB2, TNN, SLCO6A1, ODAM, SETSIP, PCDHGA8, CRB1, OR4F17, LRRTM2, LRRC19, FSBP, OR8G3, PMPCB, GPATCH2, OR51B4, ISCA1, SLC17A3, OR4N5, SLC35D2, CCR5AS, DTHD1, PABIR3,
COPS2, MLIP, KATNA1, RUNX2, BMPER, OR56A4, IL33R, ANKS4B, SULF1, LY6L, RPRML, CISH, DDX3Y, CRIPTO3, LYG2, MAP3K19, OR1M1, OR2I1, SORBS2, KRTAP3-3, ZNF474, BTN3A1, MS4A6A, OR10K1, SCN8A,
PLXNA2, DYNC2H1, AKAP14, OR4C12, FANCD2, TCHHL1, DCUN1D5, WTAP, CELA3A, CYP17A1, PDCD2, OR4B1, FMO4, OR1J1, TRIM38, UROS, MAGEC3, DSPP, TAS2R46, SAMHD1, SERPINB2, HBQ1, SERPINB3, CLDN10, SPACA9,
OR2A12, CUL1, SNRPN, LRRC59, SYNDIG1, NAIF1, TCP10L, AK8, DEFB124, GIMAP1, STEAP3, SARAF, HOXB4, NT5C1B-RDH14, GULP1, SLC25A17
